Transcription factor: ZNF286A (zinc finger protein 286A)
Species: Homo sapiens
Database: ChEA3 tissue library, brain
Content: genes co-expressed with the factor in samples of this tissue

Co-expressed genes (300):
CSNK1A1, TMEM33, ANKRD10, SRSF6, SAR1A, ETNK1, CHP1, DCLRE1C, LSM12, WTAP, MAPK1IP1L, TRA2A, DPYSL2, CNOT9, ARID2, EIF4E, OCLN, TOR1AIP2, ARF6, TECRL, PTBP2, SLC5A1, PAFAH1B2, CAPZA1, C1orf56,
ZNF286B, MAP1B, MTPAP, RP11-572P18.1, RDH16, LDHAL6CP, AEBP2, THUMPD1, THRAP3, TMEM41B, NHSL1, TOB1, FAM76A, SET, MORF4L1, PAN3, STMN1, LDHB, ADNP, EFCAB3, RO60, RP11-460G11.2, MIER1, XRRA1, LINC02898,
SBNO1, PSMB5, CASP2, EYA3, BAG4, SOX4, ACSM2A, LCLAT1, RP4-635E18.9, SOX11, C6orf62, ANP32E, PDE6A, ZNF518B, RP11-490K7.4, STRN3, PPP1CB, HNRNPH1, TCF23, MCOLN3, AASS, ALPK1, GCSAML, AKR1B15, SRSF10,
TGFBR1, SLX4IP, LYL1, TLK1, IAH1, DELEC1, IGDCC4, DCUN1D4, HTRA4, HTN1, SKIDA1, SLC22A25, TBL1XR1, MMS22L, MRPL42, SRSF3, HTN3, POGLUT1, TMEM236, CXADR, PTEN, G6PC1, CALM2, AP002962.1, KIR3DX1,
ENAH, KLHL28, C18orf54, TRIM59, SLFN12L, LCOR, UBE2G1, PHIP, TMEM209, PATE4, LIX1, RP11-157L3.11, DDX5, H3-3B, MDM4, NIBAN3, DYNAP, PARP15, FAM117B, LY9, AKAP13, CKS2, NUP43, RP1-76C18.1, NUDT19,
ARHGAP15, CTCFL, GADL1, EPPIN, RP11-153M7.3, AL365202.1, PPP6R3, MTF2, POTEC, SLC30A2, WNK3, OLA1P3, C9orf72, EIF2S3, ADH4, EYS, SEC22B, MIDEAS, THOC2, PSMB6, AMD1P4, RP11-113D6.10, ANKLE1, BARD1, PSMA2,
CTD-2554C21.2, SNRPGP10, UBA6, RP11-307A17.2, VNN3P, RP11-749H20.3, TP53BP1, ASB4, TNFRSF9, RP11-568K15.1, RP11-234B24.6, NXNL2, DCP2, NDUFV2P1, SLC30A7, TEX35, CCL28, NUP107, GALR1, PSMA4, SRGAP2C, HCAR1, NDC80, CABP4, MCOLN2,
TMPRSS13, ARL17B, SEC14L6, SHISAL2A, RANBP17, APELA, TSC22D2, ZFP42, DFFA, CFAP69, NFIA, TPH2, CATSPERB, CCDC38, TMEM154, NUP155, ZNF451, DNAJB7, MEIOC, FBXO48, SRP9, POGZ, DAAM1, RP11-500M8.7, JKAMP,
ZNF969P, PIAS1, PTPN7, STON2, NANOG, GNAI3, TUBA1A, ACSM2B, IYD, HSD17B2, AGO1, ZNF124, SEC22A, CBX5, BAZ2B, C2orf68, TMPRSS4, USP3, CASP14, SINHCAF, RP11-386I23.1, SPATA6L, RAP2C, HSPE1-MOB4, SLC35F1,
GSG1, CBR4, MMADHC, CTC-359D24.3, RBPJ, PKD1L2, SERINC5, ZPBP2, RP11-286N22.8, N4BP2, ZFHX4, IKZF3, GTF2IP7, MCTP2, SARNP, PPIP5K2, TIA1, DNAJC16, TIGD1, MYOM3, DUOX2, ERO1A, INO80D, FAM110B, ZNF121,
RP11-44F14.1, MIR1915HG, AC008072.1, GLYATL1, GGT6, ZNF292, RPL7, F2RL3, ATP8B3, CHP2, FCRL3, SUCLG2P4, ING3, CCNC, PSPHP1, TCAF2, PRRG4, HSP90AB1, ILF2, RP5-1000K24.2, MARCKS, OR7D2, LRRC74B, LECT2, ESR2,
RNF217, RP11-526A4.1, FANCD2, PAPOLA, RP11-515E23.1, NR6A1, RP11-74M13.4, SYNE2, TRAPPC3L, PLIN5, RP11-203I2.2, ANAPC15, RIMKLB, KCNA7, CLEC4C, RP11-484L7.2, DNA2, ACVR2A, FDFT1, BRD8, HPSE, POU5F2, INSR, ORC4, SENP5
